USF3 (upstream transcription factor family member 3)
Homo sapiens, ChEA3 tissue library, other lower GI

Content: genes co-expressed with the factor in samples of this tissue

Co-expressed genes (300):
TRPM7, PHF3, GDAP2, NIPBL, TRIP11, PHC3, ERCC6, RICTOR, ARID2, ATAD2B, PIK3C2A, WAPL, FER, MED13, UBR3, ATP7A, SMAD2, DMXL1, ZBED6, AQR, RNF169, ZZZ3, DENND4C, RALGAPA1, ARFGEF1,
RC3H1, DENND4A, BMPR1A, DICER1, NF1, ASH1L, SFT2D2, BRD10, UBR1, MKLN1, ZBTB37, ZSCAN30, DOCK7, LIN7C, ZNF148, ARHGAP5, FBXL4, SBNO1, LCLAT1, ZNF264, LATS1, CLOCK, NHLRC2, OTULIN, BLTP3B,
EVI5, CACUL1, RB1CC1, DOP1A, TOGARAM1, SLC35F5, RAB3GAP2, SNX13, BRWD1, BLTP1, RLIM, UBR5, STAG1, SMCHD1, USP34, ZYG11B, PIAS2, PBRM1, CHD1, ZNF776, RO60, ZNF451, RIF1, HACE1, MGA,
HERC4, FNIP1, CPSF2, ERBIN, PPIP5K2, SCAF8, TRIP12, HOOK3, VCPIP1, BRAF, PHF20L1, RNF217, PRR14L, AVL9, ARHGEF12, RANBP2, ZNF800, RLF, RAPGEF6, AGO3, BRWD3, AFF4, ZFX, ARIH1, SCAF11,
ICE1, CAPN7, ZNF91, RELCH, PDS5A, N4BP2, SETX, LNPEP, NEGR1, ZNF644, WDR7, TPR, TRAPPC11, AKAP11, SMG1, UBR2, RAPGEF2, HBS1L, NCOA2, SOS2, LIN54, CRYBG3, CHD9, CPLANE1, CLASP2,
ZNF587B, FGD6, TET2, ZNF407, ZNF121, ATF7IP, NPAT, PLEKHA3, DNAJC13, PSME4, ATG2B, HECTD1, USP24, FBXO38, ZNF780A, XPO4, SCAI, KLHL11, PIK3CA, SAMD12, MBD5, STAG2, KIF1B, ARL5A, MAB21L3,
SPG11, PIK3C3, SENP5, MALT1, RP11-536C10.3, LTN1, STRN, INTS6, AHCTF1, REST, BMPR2, EPG5, FRK, UBE3A, ZNF484, ZNF782, USP33, KTN1, NCKAP1, LRBA, ZNF81, DIS3, NSD3, EPC2, ATE1,
SRD5A1, ICE2, TRIM33, ZFC3H1, ZNF780B, EXOC2, CEP350, ATXN7, ACAP2, CLTC, USP37, GNAI3, SKIC3, VPS13C, ZNF292, REL, TRAPPC8, MON2, ZNF518B, RC3H2, PTPN4, JMJD1C, ALPK1, ZC3H12C, TPP2,
DNAJC16, PHIP, NCOA3, ZBTB44, ANKIB1, MYO9A, PCM1, ANKRD17, TRAF6, UBE4A, PRDM5, USP45, MMS22L, TNKS, BIRC6, ITCH, DYRK1A, ASCC3, KPNA4, AGFG1, APC, GOLGB1, SENP6, MYCBP2, NCBP1,
SLC30A7, LRP6, ZFAND4, EFCAB13, VIRMA, MED23, SPAST, POU2F1, CDK17, SHPRH, TBL1XR1, ZDHHC21, NAA25, TRIM2, KLHL15, MAN1A2, CAND1, VPS54, PAPOLG, SMG1P3, ZNF17, RAB22A, CCDC125, ZNF841, ZC3H14,
MED13L, CNOT6L, DCAF10, ZNF638, ARHGAP12, QSER1, ATP11B, DLG1, GAPVD1, ZNF480, AC092881.1, RFX7, MRPL42, RASA2, ATM, DIP2B, ZBTB41, FBXO30, AP3B1, WASHC4, RBM12B, SETD2, PGAP1, PKN2, RPS6KC1,
USP38, SCYL2, WDFY3, AL023806.1, ASXL2, OCLN, TMEM182, MAP3K2, MRPS30, ALS2, CLN5, PLEKHA8, TMED8, ZNF37A, INTS8, ZNF621, VPS13A, FGD4, CYSLTR2, EYA3, NRIP1, BROX, KLHL28, MLH3, IBTK
